Pathway: Glycogen Storage Disease Type 1A (GSD1A) or Von Gierke Disease
Species: Homo sapiens
Database: PathWhiz, Enrichment Map gene sets
Identifier: PW121967

Genes (18):
ALDOA, ENO1, FBP1, G6PC1, GALM, GAPDH, GPI, HK2, MDH2, MPC1, PANK4, PCK1, PGAM1, PGAM2, PGM1, SLC25A11, SLC2A2, TPI1
